# ZKSCAN2 (zinc finger with KRAB and SCAN domains 2)

Organism: Homo sapiens
Source: ChEA3 tissue library, muscle
Content: genes co-expressed with the factor in samples of this tissue

Co-expressed genes (300):
ARK2N FILIP1 PARG LMTK2 THAP9 TTBK2 NUDT3 PARGP1 ZNF778 LRRC37A15P CTNNA3 ZRANB1 KPNA6 PROX1 EIF4ENIF1 HOMER1 PEX1 RALGPS1 ZNF839 USP28 FTCDNL1 B3GALT1 TIMM23B CCDC150P1 ACVR2B
SYNJ2BP MITF ABCB4 MYOM1 RCL1 NFATC3 KIAA0232 PANK1 USP31 BACH2 KDM3B YPEL2 ARIH2 CSNK2A1 KAT6B ZFAT ZC3H6 SPAAR OXNAD1 TTN E2F8 KRT8P46 ZNF776 LRRC77P RCC1L
RMND5A HDAC9 RP11-849F2.7 SLCO5A1 ZNF518A ATE1 PDLIM5 HEATR4 HAPSTR1 CAPN3 KRABD2 PDPR AFG3L2 GAN PLCL2 ATP13A5 DPF3 PDPK1 ANO5 SMYD1 STX17 PINK1 STRBP ADAM20P1 MTOR
MRPS30 OPA1 GFOD1 DYRK2 KIF21A GAB1 STARD7 SLC47A1 PDE4DIP HMGN2P35 TBC1D14 RGP1 DCP1A ZNF808 SUGT1 AP5M1 RRAGD NYAP2 VWA8 DENND1B PPP2R2D TNIK ATP2A2 FOXN3 ATP1B1
KIF13A ESRRG GHRL BMS1 PCM1 ZNF197 CASP8AP2 INPP5A ERBB4 MLYCD RP11-141C7.2 RP3-449O17.1 RP11-553K23.2 HOMER2 ZNF543 MYOZ2 DET1 SDHAP1 LCOR ABHD18 MRPL46 USP47 SNX27 MAP2K4 XPO4
AKAP6 SVIL BTRC RNF103 PPP3CC R3HDM2 ACKR5 EPB41L5 AMER1 NDUFS1 ZNF710 DIS3L C1QTNF3-AMACR MCCC1 MRPS6P2 SPDYE1 CLPX ZNF154 MARK1 MAP10 MRPL35 RP11-100G15.12 UBE3A AC013461.1 AGAP5
ZNF552 VEZT QKI HNRNPA1P76 SYNM UGP2 BP-2189O9.2 ANKRD26 ACOT6 ZP3RP GUCY1A2 SLC20A2 ST3GAL6 ZC3H10 RP11-815J4.6 ZFPM2 DRC11L PPP1R2 LCORL USP30 RP11-1277A3.2 SPINK7 MYLK3 UBR3 ZNF564
CHD7 PTPN4 AC130709.1 RAB28P5 ZBTB44 DNMT3A MTPAP RAPGEF2 KALRN ANKRD40 SP4 UBOX5 ZNF33A TRIM72 KHDRBS2 POLDIP2 GPATCH2L BZW2 GTF2IP12 PTCD3 LRRC8B SLC71A3P RHOT1 SSPN FRMD3
LNX2 FSD2 TOGARAM1 TAS2R12P RP5-1021I20.4 RP11-885B4.2 C5orf22 RPRD2 BEND7 RP13-33H18.1 DIS3L2 KIAA1671 CLASP1 NLK TARS3 AGTPBP1 EPS15 OR5BK1P ZNF608 BRD10 TNRC6C RHOBTB2 RP11-15H20.8 RP11-84A14.6 SIGLEC16
RP11-303G3.6 ZNF550 DCUN1D2 RP11-613H2.1 PPARA AGO4 PLEKHM3 RBM12B ZNF629 ZNF41 AP002884.2 KTN1 CTD-2562G15.2 NEU3 REV1 USP10 DENND5B NNT LONP2 ENTREP1 MRLN KCNJ13 STYXL2 DLAT LINC00674
KLHL24 RP11-206L10.8 RAD52 NARS2 USP13 FHIP1A KIAA1143 FBXO40 ADSL ZNF256 TLCD4 RP11-6L6.2 KIF27 BP-2171C21.2 MYO18B CECR2 PZP2P CCDC192 ZNF586 USP46 ZNF641 VIPR2 MAFA RP11-157L3.6 ASXL2
RP11-74M13.5 ZNF652 CLASP2 RP11-746M1.2 TMCC1 FOXK2 DMD DBT GUCY2C SMIM8 LRRC37B ZNF134 ZNRF2P2 RP11-574E24.3 HCG27 PPP2R3A MRS2 ANOS2P PPP1R9A USP24 OR8T1P CPEB4 GPR146 GATAD2B MAPDA
